BAHD1 (Homo sapiens): relations recorded in curated interaction databases

BAHD1 interacts with ARID5A (IntAct/BioGRID) [PMID 32296183]; ATN1 (IntAct) [PMID 32814053]; BACH2 (IntAct/BioGRID) [PMID 32296183]; BAG6 (IntAct) [PMID 32814053]; BEGAIN (IntAct/BioGRID/HPRD) [PMID 16189514]; CALCOCO2 (IntAct/BioGRID) [PMID 25416956]; CARD10 (IntAct/BioGRID) [PMID 32296183]; CBX1 (IntAct/BioGRID) [PMID 32296183]; CBX3 (BioGRID) [PMID 21252314]; CBX5 (IntAct) [PMID 32814053]; CHAT (IntAct) [PMID 32814053]; COL26A1 (IntAct) [PMID 32814053]; CRYAA (IntAct) [PMID 32814053]; CYSRT1 (IntAct/BioGRID) [PMID 32296183]; DR1 (IntAct) [PMID 32814053]; DVL2 (IntAct/BioGRID/HPRD) [PMID 16189514]; DVL3 (IntAct/BioGRID/HPRD) [PMID 16189514, 32296183]; EED (BioGRID) [PMID 33156908]; EIF2S3 (IntAct) [PMID 32814053]; ERN1 (IntAct) [PMID 32814053]; EZH2 (BioGRID) [PMID 33156908]; FBXO11 (BioGRID) [PMID 33156908]; FGFR3 (IntAct) [PMID 32814053]; FKBP1A (IntAct) [PMID 32814053]; GFAP (IntAct) [PMID 32814053].
BAHD1 interacts with GIPC1 (IntAct) [PMID 32814053]; GNPDA1 (HPRD) [PMID 16189514]; GOLGA2 (IntAct/BioGRID) [PMID 25416956]; GOLGA6L9 (IntAct/BioGRID) [PMID 32296183]; GSN (IntAct) [PMID 32814053]; GTF2B (IntAct) [PMID 32814053]; GTF3C3 (IntAct) [PMID 32814053]; H2AZ1 (BioGRID) [PMID 33961781]; H2BC1 (IntAct/BioGRID) [PMID 26186194, 28514442, 33961781]; H2BC26 (BioGRID) [PMID 33961781]; HDAC1 (IntAct/BioGRID) [PMID 21252314, 28514442, 33961781, 35271311]; HDAC2 (BioGRID) [PMID 21252314, 35271311]; HNRNPH1 (BioGRID) [PMID 26760575]; HOXA1 (IntAct/BioGRID) [PMID 32296183]; HSPA2 (IntAct) [PMID 32814053]; KDM1A (IntAct/BioGRID) [PMID 23455924]; KHDRBS2 (IntAct/BioGRID) [PMID 32296183]; KHDRBS3 (IntAct/BioGRID) [PMID 16189514, 25416956]; KLF11 (IntAct) [PMID 32814053]; KLK6 (IntAct) [PMID 32814053]; KPNA3 (IntAct/BioGRID) [PMID 32296183]; KRT40 (IntAct/BioGRID) [PMID 25416956]; KRTAP10-1 (BioGRID) [PMID 25416956]; KRTAP10-3 (BioGRID) [PMID 25416956]; KRTAP10-7 (IntAct/BioGRID) [PMID 25416956].
BAHD1 interacts with KRTAP10-8 (IntAct/BioGRID) [PMID 32296183]; KRTAP19-1 (IntAct/BioGRID) [PMID 32296183]; KRTAP19-7 (IntAct/BioGRID) [PMID 32296183]; KRTAP2-3 (BioGRID) [PMID 32296183]; KRTAP2-4 (IntAct/BioGRID) [PMID 32296183]; KRTAP4-12 (IntAct/BioGRID/HPRD) [PMID 16189514]; KRTAP6-1 (IntAct/BioGRID) [PMID 32296183]; LASP1 (IntAct/BioGRID) [PMID 32296183]; LMNA (IntAct) [PMID 32814053]; LZTS2 (IntAct/BioGRID) [PMID 21516116, 25416956, 32296183]; M1AP (IntAct/BioGRID) [PMID 32296183]; MDFI (IntAct/BioGRID/HPRD) [PMID 16189514, 25416956, 32296183]; MEGF10 (IntAct/HPRD) [PMID 12421765, 14681467]; MID2 (IntAct/BioGRID) [PMID 32296183]; MIER3 (BioGRID) [PMID 33961781]; NUP58 (IntAct) [PMID 32814053]; PICK1 (IntAct/BioGRID) [PMID 32296183]; PRDM14 (IntAct/BioGRID) [PMID 32296183]; PRKAR1A (IntAct/BioGRID) [PMID 21900206]; RBM10 (IntAct/BioGRID) [PMID 32296183]; SERPINH1 (IntAct) [PMID 32814053]; SPRED1 (IntAct) [PMID 32814053]; SUV39H1 (IntAct/BioGRID) [PMID 23455924]; TARDBP (IntAct) [PMID 32814053]; TGFBR2 (IntAct) [PMID 32814053].
BAHD1 interacts with TLE5 (IntAct/BioGRID) [PMID 25416956, 32296183]; TNS2 (IntAct/BioGRID) [PMID 32296183]; TOP3B (BioGRID) [PMID 35748872]; TRAF2 (IntAct/BioGRID/HPRD) [PMID 16189514, 32296183]; TRAF4 (IntAct/BioGRID) [PMID 25416956, 32296183]; TRIM28 (BioGRID) [PMID 21252314]; UBQLN1 (IntAct) [PMID 32814053]; VIRMA (BioGRID) [PMID 29507755]; ZNF275 (IntAct/BioGRID) [PMID 32296183]; ZNF317 (IntAct/BioGRID) [PMID 32296183]; ZNF408 (IntAct/BioGRID) [PMID 32296183]; ZNF526 (IntAct/BioGRID) [PMID 32296183]; ZNF837 (IntAct/BioGRID) [PMID 32296183]; ZRANB1 (IntAct/BioGRID) [PMID 32296183].